GO term: peptidoglycan-protein cross-linking
Species: Escherichia coli K-12
Database: Gene Ontology annotations
Description: The process of covalently linking peptidoglycan (murein) to proteins.
Identifier: GO:0018104
Parent terms: is a peptidoglycan biosynthetic process
Aspect: biological process
Evidence codes: EXP inferred from experiment; IBA biological aspect of ancestor; IDA direct assay; IMP mutant phenotype

Genes annotated directly (4):
- ldtB (L,D-transpeptidase LdtB): acts upstream of or within, EXP PMID:17369299; IDA PMID:17369299 | involved in, IBA
- ldtE (L,D-transpeptidase LdtE): involved in, IBA
- ldtC (L,D-transpeptidase LdtC): acts upstream of or within, EXP PMID:17369299; IMP PMID:17369299 | involved in, IBA
- ldtA (L,D-transpeptidase LdtA): acts upstream of or within, EXP PMID:17369299; IDA PMID:17369299 | involved in, IBA
